odontogenesis of dentin-containing tooth
Homo sapiens, Harmonizome dataset GO Biological Process Annotations 2015

The process whose specific outcome is the progression of a dentin-containing tooth over time, from its formation to the mature structure. A dentin-containing tooth is a hard, bony organ borne on the jaw or other bone of a vertebrate, and is composed mainly of dentin, a dense calcified substance, covered by a layer of enamel. (Gene Ontology, GO_0042475)

Link: http://amigo.geneontology.org/amigo/term/GO:0042475
Set type: biological process

Genes (70):
ACVR2B ADM AMBN AMELX AMTN ANKRD11 BAX BCL11B BCL2L11 BMP2 BMP4 BMP7 BMPR1A BSG CA2 CHUK CSF3R CTNNA1 CTNNB1 DLX1 DLX2 DLX3 EDA EDAR EDARADD
ENAM FAM20C FGF10 FGF4 FOXC1 FST GLI2 GLI3 HAND1 HAND2 HDAC1 HDAC2 HTRA1 ITGA6 ITGB4 JAG2 KLK4 LAMA5 LEF1 LHX8 LRP4 LRP6 MMP20 MSX1 NF2
NFIC NKX2-3 ODAM PDGFRA PERP PITX2 RUNX2 SCN5A SHH SLC24A4 SLC34A1 SMO SOSTDC1 TBX1 TCF7L2 TNC TP63 TRAF6 WNT6 WNT7B
